microRNA set: ZNF280C
Species: Homo sapiens
Database: miEAA, miRTarBase mature

microRNAs (45):
- hsa-miR-1-3p
- hsa-miR-106b-5p
- hsa-miR-1273h-5p
- hsa-miR-1292-3p
- hsa-miR-149-3p
- hsa-miR-16-5p
- hsa-miR-17-5p
- hsa-miR-195-5p
- hsa-miR-20a-5p
- hsa-miR-20b-5p
- hsa-miR-25-5p
- hsa-miR-30b-3p
- hsa-miR-30c-1-3p
- hsa-miR-30c-2-3p
- hsa-miR-3122
- hsa-miR-3689a-3p
- hsa-miR-3689b-3p
- hsa-miR-3689c
- hsa-miR-383-3p
- hsa-miR-3913-5p
- hsa-miR-421
- hsa-miR-4327
- hsa-miR-450a-1-3p
- hsa-miR-455-3p
- hsa-miR-4695-5p
- hsa-miR-4728-5p
- hsa-miR-519d-3p
- hsa-miR-6499-3p
- hsa-miR-6513-5p
- hsa-miR-6516-5p
- hsa-miR-665
- hsa-miR-6779-5p
- hsa-miR-6780a-5p
- hsa-miR-6785-5p
- hsa-miR-6788-5p
- hsa-miR-6799-5p
- hsa-miR-6807-5p
- hsa-miR-6840-3p
- hsa-miR-6883-5p
- hsa-miR-7106-5p
- hsa-miR-7154-3p
- hsa-miR-7847-3p
- hsa-miR-7977
- hsa-miR-887-5p
- hsa-miR-93-5p
